# gefitinib

Organism: Homo sapiens
Source: Harmonizome dataset CTD Gene-Chemical Interactions
Set type: chemical
Association: gene-chemical associations by manual literature curation
Measurement: association by literature curation

Genes (65):
- ABCB11 (ATP binding cassette subfamily B member 11)
- ABCG2 (ATP binding cassette subfamily G member 2 (JR blood group))
- AKT1 (AKT serine/threonine kinase 1)
- AREG (amphiregulin)
- ATG5 (autophagy related 5)
- ATG7 (autophagy related 7)
- AURKA (aurora kinase A)
- AVEN (apoptosis and caspase activation inhibitor)
- BCL2L11 (BCL2 like 11)
- BIRC5 (baculoviral IAP repeat containing 5)
- CASP3 (caspase 3)
- CAV1 (caveolin 1)
- CCND1 (cyclin D1)
- CCND3 (cyclin D3)
- CD14 (CD14 molecule)
- CDKN1A (cyclin dependent kinase inhibitor 1A)
- CDKN1B (cyclin dependent kinase inhibitor 1B)
- CDKN2B (cyclin dependent kinase inhibitor 2B)
- CERT1 (ceramide transporter 1)
- CORO1C (coronin 1C)
- CYCS (cytochrome c, somatic)
- CYP2D6 (cytochrome P450 family 2 subfamily D member 6 (gene/pseudogene))
- CYP3A4 (cytochrome P450 family 3 subfamily A member 4)
- CYP3A5 (cytochrome P450 family 3 subfamily A member 5)
- DUSP3 (dual specificity phosphatase 3)
- E2F1 (E2F transcription factor 1)
- EGF (epidermal growth factor)
- EGFR (epidermal growth factor receptor)
- ERBB2 (erb-b2 receptor tyrosine kinase 2)
- ERCC1 (ERCC excision repair 1, endonuclease non-catalytic subunit)
- ESR1 (estrogen receptor 1)
- ESR2 (estrogen receptor 2)
- FOXO3 (forkhead box O3)
- GCLC (glutamate-cysteine ligase catalytic subunit)
- IGF1R (insulin like growth factor 1 receptor)
- IL1B (interleukin 1 beta)
- ITGAM (integrin subunit alpha M)
- ITGB1 (integrin subunit beta 1)
- KRAS (KRas proto-oncogene, GTPase)
- MAPK1 (mitogen-activated protein kinase 1)
- MAPK3 (mitogen-activated protein kinase 3)
- MAPK8 (mitogen-activated protein kinase 8)
- MTOR (mechanistic target of rapamycin kinase)
- MYC (MYC proto-oncogene, bHLH transcription factor)
- NFKBIA (NFKB inhibitor alpha)
- OSMR (oncostatin M receptor)
- PARP1 (poly(ADP-ribose) polymerase 1)
- PHLDA2 (pleckstrin homology like domain family A member 2)
- PLBD1 (phospholipase B domain containing 1)
- PTGS2 (prostaglandin-endoperoxide synthase 2)
- PTTG1 (PTTG1 regulator of sister chromatid separation, securin)
- RBM7 (RNA binding motif protein 7)
- RELA (RELA proto-oncogene, NF-kB subunit)
- RPS6KB1 (ribosomal protein S6 kinase B1)
- RRM1 (ribonucleotide reductase catalytic subunit M1)
- S100A8 (S100 calcium binding protein A8)
- SNAI2 (snail family transcriptional repressor 2)
- SOX17 (SRY-box transcription factor 17)
- STAT3 (signal transducer and activator of transcription 3)
- TGFA (transforming growth factor alpha)
- TNF (tumor necrosis factor)
- TP53 (tumor protein p53)
- TYMS (thymidylate synthetase)
- VEGFA (vascular endothelial growth factor A)
- XRCC1 (X-ray repair cross complementing 1)

Link: http://ctdbase.org/detail.go?type=chem&acc=C419708
